Organism: Homo sapiens
Source: Enrichr library Virus-Host PPI P-HIPSTer 2020
Set type: human proteins that interact, or are predicted to interact, with a virus or viral protein
Resource: http://phipster.org/

Genes (35):
- TERF1 (telomeric repeat binding factor 1)
- RAD23B (RAD23 nucleotide excision repair protein B)
- APP (amyloid beta precursor protein)
- GRB2 (growth factor receptor bound protein 2)
- RBL1 (RB transcriptional corepressor like 1)
- ELAVL1 (ELAV like RNA binding protein 1)
- SQSTM1 (sequestosome 1)
- UBC (ubiquitin C)
- VCP (valosin containing protein)
- STAT3 (signal transducer and activator of transcription 3)
- H2AX (H2A.X variant histone)
- RBL2 (RB transcriptional corepressor like 2)
- ATM (ATM serine/threonine kinase)
- NPM1 (nucleophosmin 1)
- BAG3 (BAG cochaperone 3)
- HSPA8 (heat shock protein family A (Hsp70) member 8)
- TK1 (thymidine kinase 1)
- FN1 (fibronectin 1)
- HSPA5 (heat shock protein family A (Hsp70) member 5)
- EP300 (EP300 lysine acetyltransferase)
- VARS1 (valyl-tRNA synthetase 1)
- S100A12 (S100 calcium binding protein A12)
- STAT1 (signal transducer and activator of transcription 1)
- CUL3 (cullin 3)
- S100A13 (S100 calcium binding protein A13)
- SUMO1 (small ubiquitin like modifier 1)
- BRCA1 (BRCA1 DNA repair associated)
- SRC (SRC proto-oncogene, non-receptor tyrosine kinase)
- S100A8 (S100 calcium binding protein A8)
- VCAM1 (vascular cell adhesion molecule 1)
- TERF2 (telomeric repeat binding factor 2)
- RB1 (RB transcriptional corepressor 1)
- HSPA4 (heat shock protein family A (Hsp70) member 4)
- TRIM28 (tripartite motif containing 28)
- ESR1 (estrogen receptor 1)

Set: Human papillomavirus 149 E1 (gene: E1)
